Organism: Rattus norvegicus
Source: Rat Genome Database disease ontology annotations
Evidence codes: ISO sequence orthology

Genes annotated directly (2):
- Ddx3x (DEAD-box helicase 3, X-linked): ISO from OMIM; ISO from ClinVar PMID:17576681
- Nphp1 (nephrocystin 1): ISO from ClinVar PMID:24746959

Disease: syndromic X-linked intellectual developmental disorder, Snijders Blok type
A syndromic X-linked intellectual disability characterized by mildly to severely impaired intellectual development with variable other features including brain abnormalities, microcephaly, hypotonia, movement disorder and/or spasticity, ventricular enlargement, hypoplasia, and behavioral problems that has material basis in heterozygous or hemizygous mutation in the DDX3X gene on Xp11. It occurs predominantly in females.
Identifier: DOID:0070777
Synonyms: DDX3X-RELATED CONDITION; DDX3X-RELATED DISORDERS; DDX3X-RELATED NEURODEVELOPMENTAL DISORDER; DDX3X-RELATED X-LINKED INTELLECTUAL DISABILITY; INTELLECTUAL DEVELOPMENTAL DISORDER, X-LINKED, SYNDROMIC, SNIJDERS BLOK TYPE; INTELLECTUAL DISABILITY, X-LINKED 102
Parent terms: is a syndromic X-linked intellectual disability
